# mir135b

Organism: Homo sapiens
Source: Harmonizome dataset GeneRIF Biological Term Annotations
Set type: biological term
Association: gene-biological term associations from literature-supported statements describing functions of genes
Measurement: association by literature curation

Genes (13):
- FOXO1 (forkhead box O1)
- GNA12 (G protein subunit alpha 12)
- HIF1AN (hypoxia inducible factor 1 subunit alpha inhibitor)
- HOXA10 (homeobox A10)
- IL17A (interleukin 17A)
- LZTS1 (leucine zipper tumor suppressor 1)
- MIR135B (microRNA 135b)
- MIR17 (microRNA 17)
- MIR29A (microRNA 29a)
- OR10G2 (olfactory receptor family 10 subfamily G member 2)
- PAX6 (paired box 6)
- TAFAZZIN (tafazzin, phospholipid-lysophospholipid transacylase)
- TGFB1 (transforming growth factor beta 1)
